METTL25B (Homo sapiens): relations recorded in MSigDB transcription factor motif sets

METTL25B has its expression controlled by E4F1; EGR1; EGR2; EGR3; GABPA; GABPB2; STAT1.